Organism: Mus musculus (genes given as human orthologs)
Source: Harmonizome dataset MPO Gene-Phenotype Associations
Set type: phenotype
Association: gene-phenotype associations from phenotyping studies of knockout mice
Measurement: association by various assays depending on phenotype

Genes (142):
CNGB1, CDKN2A, BBS2, EGFLAM, NR2E3, PRPH2, CPAP, ERC2, RRAS2, VLDLR, USH2A, CLCN3, CLN8, GNPTAB, GNB3, ELOVL4, SLC35F6, RHO, PFDN5, CNGA3, CCDC66, ERCC8, BBS4, PDE6B, BSN,
PAX6, GDF11, PEDS1, ATP1B2, LDLR, NDP, LAMB2, RBP1, C1QTNF5, FOXN4, CFH, CFAP36, AGTPBP1, RBP3, THRB, OTX2, PROM1, ARL3, RPGRIP1, RLBP1, CX3CR1, NXNL2, PEX1, ARHGAP25, ROM1,
CEP290, PDE6C, AHI1, ASIC3, SEMA4A, SLC6A6, TTC8, GUCA1A, RP1L1, TUB, SLC9A8, CLCN2, MPP4, NEUROD1, MYO7A, PANK2, NXNL1, MFRP, SAG, OPN1SW, NAGLU, SAXO6, CNGB3, CCR2, NGFR,
RD3, CRB1, GNGT1, CTSD, RP1, CDKN1B, RPE65, NTRK2, LPCAT1, TULP1, LMO7, NRL, CCL13, CABP4, GRK1, CACNA1F, BBS12, RDH13, BBS1, ALCAM, SLC4A7, LRP5, GJA10, STRA6, RPGR,
GNAT1, WHRN, RS1, CLN3, TP53BP2, CROCC, MITF, ATXN7, TLR4, UCHL3, SOD2, ABCA4, PDE6G, CLCN7, SDHC, NPHP4, OAT, CRX, MERTK, RDH12, FOS, DNAJC5, MFSD8, ATP8A2, LRAT,
GNAT2, NR2E1, LCA5, SIRT1, FBXO7, GUCY2D, TYR, ZNF106, ATOH7, FSCN2, AIPL1, PDE6A, ARL6, MAN2B1, BMP4, PDGFB, CHM

Gene list: abnormal retinal photoreceptor layer morphology
any structural anomaly of the photoreceptor layer (Mammalian Phenotype Ontology, MP_0003728)
Link: http://www.informatics.jax.org/searches/Phat.cgi?id=MP:0003728
